Organism: Danio rerio
Source: Alliance of Genome Resources curated wild-type expression
Aspect: zebrafish anatomy

Genes expressed here (1):
- prl (prolactin): (Larval:Protruding-mouth, RNA in situ) PMID:21362424; (Larval:Protruding-mouth, RNA in situ) PMID:25489906; 6 more

Structure: prolactin secreting cell
An acidophilic cell of the anterior pituitary that produces prolactin.
Identifier: ZFA:0009204
Synonyms: epsilon-acidophil; lactotrope; lactotroph; lactotropic cell; mammotrope; mammotroph
Parent terms: is a anatomical entity; is a peptide hormone secreting cell; part of rostral pars anterior
